Organism: Homo sapiens
Source: Probes & Drugs

Targets (8):
- DNAB: biochemical pActivity 4.72
- KMT2A (lysine methyltransferase 2A): biochemical pActivity 4.4
- MAPK1 (mitogen-activated protein kinase 1): biochemical pActivity 4.55
- MAPT (microtubule associated protein tau): biochemical pActivity 5.65
- MEN1 (menin 1): biochemical pActivity 4.4
- RAD51 (RAD51 recombinase): biochemical pActivity 4.96
- RORC (RAR related orphan receptor C): biochemical pActivity 5.25
- XBP1 (X-box binding protein 1): biochemical pActivity 5.0

Compound: PD229768
